Organism: Rattus norvegicus
Source: Alliance of Genome Resources disease annotations
Evidence codes: IEA electronic annotation

Associated genes (1):
- Kmt2b (lysine methyltransferase 2B): implicated via orthology, IEA based on KMT2B (Hsa)

Disease: autosomal dominant intellectual developmental disorder 68
An autosomal dominant intellectual developmental disorder characterized by developmental delay/intellectual disability, primary autosomal recessive microcephaly, poor growth, feeding difficulties, and dysmorphic features that has material basis in heterozygous mutation in the KMT2B gene on chromosome 19q13.
Identifier: DOID:0061041
Synonyms: autosomal dominant mental retardation 68; MRD68
Parent terms: is a autosomal dominant intellectual developmental disorder
